Disease: carotenemia
Species: Rattus norvegicus
Database: Alliance of Genome Resources disease annotations
Description: An acquired metabolic disease that is characterized by yellow-orange skin pigmentation due to high levels of carotene in blood.
Identifier: DOID:9969
Synonyms: hypercarotinemia
Parent terms: is a acquired metabolic disease
Evidence codes: IEA electronic annotation

Associated genes (1):
- Bco1 (beta-carotene oxygenase 1): implicated via orthology, IEA based on BCO1 (Hsa)
